Incontinentia Pigmenti Achromians
Homo sapiens, Enrichr library DisGeNET

Set type: genes associated with a disease
Resource: https://www.disgenet.org

Genes (27):
- IL6 (interleukin 6)
- CYP51A1 (cytochrome P450 family 51 subfamily A member 1)
- BMS1 (BMS1 ribosome biogenesis factor)
- IL1A (interleukin 1 alpha)
- COLEC11 (collectin subfamily member 11)
- SLC27A5 (solute carrier family 27 member 5)
- IL1B (interleukin 1 beta)
- IKBKG (inhibitor of nuclear factor kappa B kinase regulatory subunit gamma)
- MPV17 (mitochondrial inner membrane protein MPV17)
- ASIP (agouti signaling protein)
- TNFRSF1A (TNF receptor superfamily member 1A)
- CRP (C-reactive protein)
- SFTPD (surfactant protein D)
- WDHD1 (WD repeat and HMG-box DNA binding protein 1)
- CCR2 (C-C motif chemokine receptor 2)
- IL1R1 (interleukin 1 receptor type 1)
- PARP9 (poly(ADP-ribose) polymerase family member 9)
- IL1RN (interleukin 1 receptor antagonist)
- CEL (carboxyl ester lipase)
- MITF (melanocyte inducing transcription factor)
- COL5A1 (collagen type V alpha 1 chain)
- MASP1 (MBL associated serine protease 1)
- KRT14 (keratin 14)
- IL4 (interleukin 4)
- IL10 (interleukin 10)
- CLEC7A (C-type lectin domain containing 7A)
- CCL2 (C-C motif chemokine ligand 2)
